TXNDC16
Homo sapiens, miEAA, miRTarBase mature

microRNAs (106):
hsa-miR-6776-5p hsa-miR-661 hsa-miR-552-3p hsa-miR-485-5p hsa-miR-3689a-3p hsa-miR-5692a hsa-miR-6781-5p hsa-miR-3671 hsa-miR-6883-5p hsa-miR-6512-3p hsa-miR-6804-5p hsa-miR-3689c hsa-miR-7160-5p hsa-miR-149-3p hsa-miR-6785-5p hsa-miR-6849-3p hsa-miR-6742-3p hsa-miR-2909 hsa-miR-6720-5p hsa-miR-24-3p hsa-miR-125a-3p hsa-miR-4710 hsa-miR-4478 hsa-miR-513b-5p hsa-miR-4537
hsa-miR-1262 hsa-miR-30c-2-3p hsa-miR-3122 hsa-miR-1827 hsa-miR-10b-5p hsa-miR-7977 hsa-miR-6799-5p hsa-miR-6499-5p hsa-miR-508-5p hsa-miR-4793-3p hsa-miR-1258 hsa-miR-616-5p hsa-miR-200c-3p hsa-miR-17-3p hsa-miR-4649-3p hsa-miR-3622b-5p hsa-miR-6885-5p hsa-miR-766-3p hsa-miR-6499-3p hsa-miR-4767 hsa-miR-6089 hsa-miR-4722-5p hsa-miR-450a-1-3p hsa-miR-4768-3p hsa-miR-6513-5p
hsa-miR-4284 hsa-miR-373-5p hsa-miR-371b-5p hsa-miR-6780a-5p hsa-miR-3929 hsa-miR-6895-5p hsa-miR-4316 hsa-miR-4676-3p hsa-miR-3913-5p hsa-miR-596 hsa-miR-3974 hsa-miR-6779-5p hsa-miR-4512 hsa-miR-3163 hsa-miR-6893-5p hsa-miR-200b-3p hsa-miR-5693 hsa-miR-5588-3p hsa-miR-585-5p hsa-miR-624-3p hsa-miR-6720-3p hsa-miR-6788-5p hsa-miR-6736-5p hsa-miR-887-5p hsa-miR-5197-5p
hsa-miR-371a-5p hsa-miR-6808-5p hsa-miR-2114-5p hsa-miR-6884-5p hsa-miR-125b-2-3p hsa-miR-6746-5p hsa-miR-6771-5p hsa-miR-1296-5p hsa-miR-328-5p hsa-miR-7703 hsa-miR-30b-3p hsa-miR-452-5p hsa-miR-4252 hsa-miR-892c-3p hsa-miR-4457 hsa-miR-372-5p hsa-miR-20b-3p hsa-miR-3689b-3p hsa-miR-7160-3p hsa-miR-4433a-3p hsa-miR-30c-1-3p hsa-miR-29c-3p hsa-miR-4701-3p hsa-miR-5690 hsa-miR-429
hsa-miR-940 hsa-miR-665 hsa-miR-486-3p hsa-miR-7106-5p hsa-miR-1273h-5p hsa-miR-4728-5p
